# RI-1

Organism: Homo sapiens
Source: Harmonizome dataset Klijn et al., Nat. Biotechnol., 2015 Cell Line Gene Expression Profiles
Set type: cell line
Association: gene-cell line associations by differential expression of gene across cell lines
Measurement: gene expression by RNA-seq

High expression (1645):
CCDC191, ZNF776, HAUS1, MEX3C, ARHGAP24, VRK3, ZNF836, RPS11, PLEKHA2, ZNF551, HILPDA, CYB561A3, SLC71A3P, ZNF530, ALDH5A1, ZNF417, U2AF1L4, MYH11, ZNF184, UBE2G1, ZNF615, CD37, ZNF137P, BMF, ZNF532,
WEE1, PTOV1, MBD4, ZNF548, PRMT1, ZNF671, ZNF17, ZNF134, SH2D3C, ZNF253, ATP5F1A, ELAC1, TCF4, CHMP7, KDM2B, SMAD4, RPA1, ZNF766, ZNF845, HNRNPK, BCL2L12, SRRM5, ZNF765, BCL2L11, DAXX,
TUBB, POU2F2, ZNF547, CREB1, OBI1, LSM8, ZNF480, ZNF416, NFKBID, VPS4B, SH3TC1, ZNF180, TRAPPC2B, RHBDD1, SRSF10, ZNF614, BCL2, BCL7A, ZNF428, FAM120A2P, ZSCAN9, MYBL2, ERICH6, SKA1, ZNF543,
H2BC12, MAPRE2, ZFP14, ZNF227, ZCCHC2, ZNF701, OSBPL11, FOXP1, ITGAE, EHD1, PNKP, ZNF260, LOC100505549, POLD1, ZNF230, RPL13AP5, ING1, WDR7, TMPO, MED25, FCHSD2, WNT3, CDC42SE2, PPP2R3B, ZNF154,
SHKBP1, ZNF814, ZNF586, ZNF264, REL, PMAIP1, PHLPP1, U2AF2, ZNF816, SNN, NRF1, GNL1, ZNF304, P2RX5, ZNF611, ZNF544, DTNBP1, ZNF274, RELCH, ETV2, CPNE2, NUP62, ZNF576, ZNF225, MBD1,
ZNF101, PPP2R1A, HNRNPUL1, CXXC1, H2AC6, STAG1, ERVK3-1, H1-2, EZH2, ALDH16A1, RPS5, ZNF808, NOSIP, PTOV1-AS1, SMIM14, ACADM, GPANK1, SLC6A16, B9D2, PIGN, TRIM28, ZNF813, LIPE, NARS1, ZNF271P,
HDHD2, ZNF461, ZNF211, GPLD1, GMNN, ZNF773, MIR3198-2, TCF19, ZKSCAN4, REM2, NFKBIZ, PPP5C, SNRPD2, LYN, ZNF296, IQSEC1, MCM5, MTRFR, LUZP6, MTPN, AP3B1, CCDC167, SRSF3, ORAI2, ZNF589,
ZNF567, IRF3, TXNL1, ZNF595, TBC1D1, MIR4749, INTS15, SAE1, HASPIN, LCT, ZFAT-AS1, RRAS2, CD79A, LSM14A, PLCL2, ZBTB49, FKBP5, H2AZ2, H2BC11, ZNF45, ZNF232, ZNF383, TRA2B, P2RX5-TAX1BP3, KBTBD8,
ZNF600, PTMA, TNFRSF13C, LOC100129148, GPATCH11, HNRNPA2B1, MYD88, DYM, ZNF143, DIS3, RAPGEF1, ZBTB1, KIAA0040, INTS9, SMAD2, SCARNA17, NFATC1, SLC25A40, ZBED1, ST3GAL2, ZNF222, ZNF529, ZNF160, FBXL3, LOC100093631,
ZNF235, GEMIN7, SIGLEC10, CCDC61, CD83, RSBN1L, ZNF761, CTCF, ZNF527, CSNK2B, ZNF784, N4BP2, LENG1, SNRNP48, LOC284837, E2F8, ADORA2A, H4C3, TPGS2, GTF2IRD2P1, H2AC12, ZNF107, PIAS2, ARHGAP17, PHF14,
ZNF749, RAB30, PITPNM2, ACAA2, ZNF432, RP2, SNRNP25, SMARCC1, KREMEN2, CXCR5, ESR2, ZNF772, UBA2, PHF6, ZNF224, SNORD58A, ZNF718, LRWD1, RBBP4, ELF1, UCP2, NUDT1, ZNF585B, STK4, SNRPD1,
MORC2, MSL3, USF1, KDSR, PDLIM1, CASP2, FOXO1, HMGN2, RFC1, RPL17-C18orf32, NUP153, SEC61B, C18orf54, MTA2, KLF12, H2BC17, ZNF525, ZNF329, TRAPPC6A, KCNMB3, HNRNPL, ZNF430, CSK, ZNF519, WDR76,
SPATA9, ZNF444, RNF5, CERK, TSPYL2, TMEM268, MCM7, ZNF385C, SP140, C3orf38, PRR19, ASIP, PLCG2, CNOT8, KDM4B, WIPI2, ARK2N, MIR4751, RN7SL1, HMGB2, ESCO1, CEP76, PIM1, ATG4C, ZNF419,
C19orf47, ACTR3, RELB, HDAC9, LIG1, TMPO-AS1, BORA, TMEM243, PIH1D1, RMI1, ZNF420, LOC728752, PRR3, MARK4, CYFIP2, H3C2, PAXIP1-AS2, FNBP1, TMEM160, RBM26, ZNF24, ZNF571-AS1, BLOC1S5, NSG1, PELI1,
LOC100379224, MIR3917, HNRNPD, ADORA2A-AS1, RASAL1, TOPBP1, PBX2, ANKRD44, IKZF2, CENPM, TMEM131L, MEIG1, LOC100507412, KIFC1, MARF1, RPL17, HS2ST1, DBNL, SNX4, C19orf48P, LOC100506023, ATP2A3, E2F5, HCLS1, RNF5P1,
H4C8, DCP2, RC3H1, MSL2, TRIM26, SH3BP5, SLC15A3, ZNF92, SS18L2, NFKBIE, UBXN11, IL4I1, MYPOP, CYB5R2, MTMR1, SEPTIN6, TFDP1, NCKAP1L, PASK, KCTD20, SYNC, VOPP1, ZNF28, SERPINB9, RMC1,
TRAPPC8, ZNF100, PLEKHA8, EPS15, ZNF610, ZNF93, MYO1E, RAB4B-EGLN2, MALT1, SETMAR, RANGRF, HLA-DOB, ATF5, ZNF613, A1BG, GGA2, ABI1, MOB1A, RAB29, POLR1H, LINC00926, FDFT1, FBXO33, ZNF607, POMZP3,
MIR922, ZNF8, ASF1B, THOC1, SOWAHD, DYRK1B, MAP3K1, CCDC28B, KHDRBS1, LOC100133091, SUPT20H, RPS16, ZNF738, CCDC106, IPO5P1, KIF15, GABPB1, LOC344967, LOC100131655, LRTM3, LRRC46, IRGQ, SEPTIN7, RTKN2, H2AC15,
TEX9, ZNF207, LOC100506922, ISY1, TUT4, SYNRG, PIK3AP1, GATM, ZSCAN29, ZNF273, ZNF584, GSK3A, DCLRE1C, DNA2, NNAT, ILRUN, ATPAF2, SNORD32A, PIK3C3, MAP4K1, PAPOLG, EGLN2, MIR4741, PDCD4, ISY1-RAB43,
TKTL1, LOC100287329, KHDC1, ABCA7, SLC25A35, WNK2, NOTCH4, LOC100653247, ZC3H4, ZFAT, RPL18, BBIP1, FLJ13224, ZNF587, SWAP70, IDI2-AS1, BAZ1B, ZNF324, ZSCAN16, IP6K2, NXPH4, UBE2I, C18ORF21, MBD2, ABHD10,
ORC1, ZNF226, RAB11B-AS1, STIM2, ZNF550, MYCBP2, LOC100128164, YEATS2, JMJD1C, GMIP, MIR590, IFT57, GUSBP2, SMG9, ZNF254, ANKRD10, TDP1, SNX11, ZKSCAN3, LCK, ETS1, PAOX, UBE2R2, LUC7L2, ZNF837,
DUSP2, AURKC, MIS18BP1, ZNF10, PCNA-AS1, PPP5D1P, ZNF91, TLK1, MIR1244-2, ZNF506, FBXO46, ZSCAN2, SPDYE1, TRAF4, TDP2, PTPN2, ORC2, NUDT17, CCDC112, ZSCAN26, ARL5A, RUBCN, PRPF31, POP4, ZNF850,
FARS2, ZNF669, H2BC7, DUSP22, CTDSPL2, NADK, ZBTB14, RBBP7, ZNF571, DMAC2, CCNG2, PLEKHG2, IRAK4, LRP2BP, CDCA7L, RAB4B, CCDC62, H3C4, BCL6, ZNF714, DPH3P1, SNORD35B, RBMX, DRC3, RASGRP4,
SYMPK, NAA16, C2orf68, HMGB1, PMS2CL, MIR3682, LOC100506083, CCM2, TAF7, ANP32A, RALGPS2, DEK, ELAVL1, USP6, ZNF493, TRA2A, MIR106B, DKFZP586I1420, CNTRL, PRDM2, WFDC21P, LRRK1, SENP7, ZNF20, CHAMP1,
PYGM, DOCK10, RASSF2, TRIM38, ZNF649, CCDC97, NGLY1, TMEM170B, CIMIP7, ZNF708, STARD7, SIRT1, TNKS2, ACP4, ZNF721, TMEM81, FAM81A, LOC100506302, BTG2, PPP1R10, BFSP2, TRIM27, DHRSX, LRRC34, ZNF350,
NFKB1, PUS10, MIOS, CD27, MIR4680, RNF138, PLEKHG1, CCNE1, NAIP, PDCD4-AS1, SAMTOR, HESX1, KLHL7, LOC400927, NDUFA3, ZSCAN22, EXOSC5, MTF2, ZNF439, ME2, ZBTB17, SMA4, SNORD118, SNX25, TBL1XR1,
SHOC2, SHLD1, SPATA32, PAFAH1B3, NYAP1, NEDD4L, ZFX, GTF2E1, CENPBD2P, ETV6, H2AC7, PIK3CD, PIBF1, POLQ, BCKDHA, MFAP1, LOC100506248, CIP2A, HSH2D, DDX11-AS1, TRANK1, TSPAN33, PDE6G, ZCCHC10, PSMD8,
ST6GAL1, SP4, RBM38, LOC389906, UBL5, NAGK, LMAN1, SH2B2, LTB, PHACTR1, SNRPG, NHLRC4, MOB2, GMFG, CNOT6L, RBM33, LOC100507258, ZCCHC7, RBM26-AS1, STX7, EIF1B, ADCK2, ZNF841, SMCHD1, STMN1,
PDXP, SH3BP1, EBLN3P, AP4M1, FEN1, CDV3, THG1L, H2AC17, INO80C, ZNF302, TMED8, PDS5A, ZNF84, MIR573, ACRV1, ZNF789, YWHAG, IDI1, BAIAP3, ZNF468, DPY19L3, MIR632, ACSF3, ZNF821, ZSCAN16-AS1,
EXOSC8, FAAP24, EXOC2, MZT1, AMPD3, LOC440600, TAF11, PAF1, ZNF805, INSIG1, MIR600HG, FAM111B, AURKB, NASP, WDR41, MX2, SNORD58C, ITPR2, ZNF33A, NUSAP1, LOC283788, ROCK1, ZNF852, CBX5, TRAPPC2,
CCT6A2P, ZNF473, CARD8-AS1, CUL3, PNPLA8, MED31, DCTN5, TRIM34, FIZ1, CD22, RILPL2, EHMT1, CD72, NFKBIB, NARF, LIMD2, LOC100291105, CMA1, ZNF22-AS1, CCDC87, OSBPL10, FOXP3, IRF5, MIR93, LINC00662,
ZFP1, SAP30L, LMBR1L, IRF2, ABT1, SMARCB1, CPSF4, RXRB, PCF11, CARMIL2, RFXANK, ACTR2, SMYD4, MIR600, ZNF780A, SIAH2, BTG1, PPP1R12C, ZKSCAN8, DBF4, VPS37D, RBX1, MIR761, ZNF780B, MSH2,
TBX10, GPER1, MDFIC, UVRAG, WDTC1, ZNF680, TRIM36, WBP4, ATF7IP, ZFAND6, CABLES1, BUD13, MAP4K2, MSRB1, ST20, ZNF181, CNOT3, ZNF625-ZNF20, BLOC1S3, HDAC3, PYM1, MKNK2, TP53BP1, EPB41, PCGF5,
NRL, SPRING1, PAIP2, GCDH, NUP210, AKT2, ZNF141, BLM, CASP9, DNAJC9, ING3, GON7, SOS1-IT1, SLTM, SGPP1, TRIM39, LOC643387, ARHGEF7, PARP11, CYTH2, PPP3R1, THAP8, SPDYE3, RNF138P1, PPIA,
EXOG, UBE2D2, ZNF888, SMARCA4, KIAA1328, LOC100294145, ZNF574, NRG4, ANKRD27, ZNF559-ZNF177, SNORD88B, IGFLR1, SELENOT, SARNP, DEPDC5, SCAF4, SUMO2, RMP64, LINC-PINT, LPIN2, EED, LCP1, ZNF599, RPL28, H3-3A,
C6orf62, SLC25A53, ZNF146, RIOK1, ZNF581, MIR1279, RBM12, C6orf52, RPS6KA1, HNRNPH1, TLR9, PMS2P4, IDH2, RPRD1A, NEIL3, HSD17B7, NAPA-AS1, VN1R1, OPA3, GTF2H4, SPC25, ELF2, MBNL3, C4orf46, NUP50,
IFI16, ARHGAP19, ZNF616, PCID2, ZNF177, DACT3, ARID4A, STRBP, SMARCAD1, RFTN1, CCDC69, ZSCAN12, DNAJC8, COX6B1, SUPT5H, MYNN, PRKD3, ZNF587B, IQCB1, ANKRD37, ARPC4-TTLL3, BRD2, HIVEP1, LOC100506136, MEF2B,
DNM1P35, SCARNA9, ZHX2, PKD2L2, AKAP11, ELL3, VWCE, ZNF85, POPDC2, BACH2, CARHSP1, TIFA, NDE1, TRIM78P, FIRRM, MARCKSL1, GPR75, SLC27A5, PIK3CA, TYW3, RIC1, PIM2, BORCS8-MEF2B, RIMS3, MX1,
FBXW4P1, ZSCAN30, MLH1, ZNF124, SNORD84, PMS2P2, DENND4A, MCPH1, SLBP, TYMS, KIAA1143, ITGB1BP2, TMEM151B, GCSAM, TLR6, HLA-DMB, GPRASP1, AKAP5, KBTBD7, PRP4K, ZNF283, CDKN2C, TYK2, ZSCAN12P1, H4C16,
PARP1, BICD2, FAM53B, APH1B, C19orf12, ZNF713, LOC728323, MBNL1, SCAF11, RPS19, LEAP2, YTHDC1, LOC100508329, DGKA, PPWD1, YPEL1, USP42, MARCHF9, UHRF2, MFNG, CBFB, MCM2, CENPU, TLR1, APOM,
PRPF38A, LOC100507291, AIP, TOP1P1, RBM4B, SNRPC, ATP6V1G2-DDX39B, FOXC1, RTF1, USP1, MTRF1, NLRC4, NLRC3, DDX39B, E2F3, H2AZ1, AACS, GUSBP15, CCNDBP1, MIR7-1, LYRM1, TFEB, TIA1, SLIRP-OT1, TOP1,
ALKBH6, VPS8, PRR12, SYVN1, ENTPD1-AS1, CAVIN4, ASMTL, PVRIG, CEP97, ARHGDIB, TTC39C, RBBP8, CPSF6, LOC100133315, POU5F1, KIF27, MT-ND4L, ELP2, TMEFF1, SP110, HNRNPM, USP49, TMT1A, TCF3, MTMR14,
SNORA26, CLEC2D, POLH, TMEM91, CBLB, SMAD9, TYMSOS, WDR33, ZNF22, ZNF212, USP7, MDS2, HCG27, TOP1MT, ASMTL-AS1, PGGT1B, BANP, H4C5, FANCI, LOC100653061, TOP2B, ZNF552, NCOA5, SUV39H2, PPM1K,
EEF1E1-BLOC1S5, FBL, H2BC15, EGR2, CFAP73, POLR2I, H2BC5, TFPT, CYTH1, C1orf162, BCL2A1, FCGBP, TINF2, SAFB, DNAJB6, KDM8, H2AC11, PAPSS1, HERPUD1, ZNF700, LOC645513, PPFIBP2, KIF11, ENOSF1, ZNF670,
MIR630, LOC644961, LINC00987, COMMD2, CORO1A, DNAH11, NR1H2, ZNF585A, LMNB1, ZNF397, ZBTB26, ZNF320, ZNF816-ZNF321P, BRK1, GPR75-ASB3, PRKX, DCK, PLEKHA8P1, SNORD67, CDKN2AIP, FCMR, GPATCH1, LOC100506458, LOC646762, LOC441242,
FLJ21408, KMT2E, PPHLN1, NSL1, SRSF1, NAPA, ST20-AS1, SNRNP40, ATG10, AP3M1, LOC728743, C18orf32, GPC2, EIF3K, LIG4, DBR1, SNORA41, EIF4ENIF1, MIER1, IKBKE-AS1, PRDM10, ATAT1, PPM1J, EDEM1, COBLL1,
ZNF346, GCHFR, PDS5B, RFXAP, ZNF396, CELA2B, A1BG-AS1, LOC100506114, GTF2E2, GMEB2, GNAZ, PARP16, ZNF75A, FLVCR1-DT, RNF168, NAPSA, HEATR5B, GARRE1, EFCAB12, BIRC3, C17orf107, DMTF1, SIMC1, GLCCI1, GABARAP,
SNAI3, CASP3, C22orf39, MIR1244-1, MIR4712, HSDL1, PSMA2, IER3IP1, ZNF566, MIR3661, H3P6, DDX39A, MIR3618, RBM15, ZWINT, PANK1, ZNF624, IGF2BP3, ARHGAP19-SLIT1, MAP2K6, SCARNA27, BRIP1, STK24, TRIM22, MGC16142,
LRRC37B, ZNF709, TBC1D22A, NR4A3, COG6, POLR2D, ASB3, CD27-AS1, RASA4B, APLF, AFTPH, CAAP1, KATNAL2, ZNF675, ARHGAP9, HAUS2, LOC256880, RASSF5, RHOBTB2, PAXIP1, RABL3, SRSF7, SNAP23, SLC2A6, CAPZA1,
KDM6A, RN7SK, PDE6B, PTBP2, PDCL, CTPS2, TAPT1-AS1, AKNA, TBC1D10C, USP4, CENPC, E2F2, ZNRF2P2, SANBR, DNMBP, BAK1, DDX6, LINC01004, RSBN1, CIPC, SEPTIN1, SNORD58B, ARMH1, QTRT2, HADH,
IL16, LOC285074, KPNA1, CARD8, KLHL23, PHOSPHO2-KLHL23, IKBKE, SNRPA, RRM2B, RASA4, MIR4658, NAALADL1, SCOC-AS1, RAB33B, CRLF3, LOC100335030, REC8, MED26, GPR146, AKAP13, RSRC1, RAB8A, ATOSA, LOC100630923, HCST,
PTPRCAP, ZNF189, ZNF639, KIAA0825, ACYP1, HAUS8, LAPTM5, FP6628, FBXO48, SNX32, CCDC126, VCPKMT, FAM76A, SNORA20, LOC440028, TCFL5, TSGA10, BICRA, EHMT2, MYBPC2, C1orf220, DNAI7, GFI1, LOC554249, EAF2,
ZBTB33, IL17RB, SNX29, MT-TQ, FGD3, LOC341056, GAL3ST3, GRWD1, DEPDC1B, GAL3ST4, GPCPD1, LOC390937, MT-TI, LDAH, TNFSF4, RBM48, TARDBP, ZNF507, TMEM200B, MIR611, KBTBD4, SH3BGRL, PIN4P1, MTO1, GRK3,
LPXN, UBA5, CCDC117, CWF19L1, SERTAD2, POLR3K, ICAM3, NEK8, SERINC4, ZNF561-AS1, ADA, ZFP30, HINT1, KLHL24, LOC100505870, PKIG, GTF2I, DCHS1, RBM23, ARPC3, PRO0611, TUBA1B, CASD1, MT-ATP8, DYRK1A,
KLRG1, TMPRSS6, ZNF117, PMS2P1, ARPC2, RAB43, AKAP17A, INPP5K, RCC2, MIR3653, LOC100652897, WDR62, LSM2, COMMD6, ST6GALNAC4, SLC2A5, CDK13, ZNF398, ZNF559, ZNF35, RUFY1, SNORD97, ZMAT2, GANC, NDUFAF7,
SAMD1, AOC3, NDUFB4, UPF3A, ZRSR2, STRN, RING1, EIF4EBP2, ZNF234, MYOM1, AGER, THAP2, ZNF655, RITA1, LINC01530, LOC646626, COQ10A, PMS2P9, UBTD2, GIPR, SAMD9L, ST7-AS2, FECH, PMCH, MIR548D1,
ZNF155, SRP14, TNFRSF10A-DT, TAF8, THAP9, ZCCHC3, WEE2-AS1, NARF-IT1, SNORD42B, OGG1, ARPC4, RMND5A, MTA3, CHMP4A, SPACDR, PPP1R9B, KMT2C, PCNA, ZNF573, C16orf86, ZNF726, C12orf76, USF2, KIF26B, TNFAIP8,
PRELID3A, COQ8B, USP39, LINC01963, SINHCAF, CDK2, SDHAF3, NUP88, CEBPG, MAP3K8, PTPN6, MND1, YTHDF2, ZNF83, CPSF4L, TMTC4, USF3, LOC100288637, DNMBP-AS1, GTF2H2C, SNUPN, NDC80, ZKSCAN5, ZBED8L, INIP,
SNORD4A, PTP4A3, ASPHD2, OTULIN, NREP, CGGBP1, PPIL3, SCAI, ZNF14, SMDT1, SNORD125, ZNF175, SARS2, PDE4B, SNORA27, ZNF608, ERH, HNRNPA3, GPSM3, SLC7A6OS, LOC374443, C9orf40, SKAP2, ZNF526, LOC100289511,
ZNF710, UBE2H, C19orf38, ADAP2, TFIP11, PPP6R1, ZNF250, H2BC4, TRRAP, SMU1, PXMP2, SMARCA5, FABP5, DZANK1, MATR3, MIER3, FBXO38, MIS12, GPBP1, PLK3, ZNF580, TSGA13, TAF5, C21orf91-OT1, TPP2,
ZNF148, REV1, BUB1B, EPCIP-AS1, ATP6V0A2, EPS15L1, PSME3IP1, PGBD1, LYL1, ZNF546, NCOA3, FAM43A, FAM53C, TBX21, TMEM102, LOC100130856, GAB1, PRKRIP1, MIR1306, MIR548AA1, TOB1-AS1, DERL3, CBX3, UBALD2, EID2,
N4BP3, CNOT1, CYP51A1, GCA, SEH1L, LOC100506379, TRIM5, DHFR, DMXL1, QRSL1, PHEX, LOC100507250, LOC100132352, FCGRT, SKIL, SLC23A2, XRCC1, TBCCD1, TMEM140, KDM5A, SNRNP35, SRSF6, H1-4, STAC3, PMPCB,
LOC100130357, AGO4, LDLRAD4, CASP6, NLRP9, TFDP2, SEC11C, KANSL1-AS1, TBC1D17, SMNDC1, ZNF684, PSD4, RAVER2, RASGRF2, ZNF460, EXO5, SMARCC2, AUTS2, MIR25, KDM3A, ANKLE1, CHTF8, IL23A, PPP1R8, UBE2MP1,
RAD51, ZNF195, RBBP5, CXXC5, CBLL1, SMAP2, CPNE5, ZNF266, FBXO42, GSDMA, LOC401127, LAT2, KDM3B, PACC1, DIPK1A, EVL, RPL6, H3C10, PSPC1, ZNF286A, STARD5, IRF2BP1, REST, SPOCK2, ASTE1,
LOC100289561, LOC732360, PATZ1, ACAP1, LOC100506551, DOP1A, RFESD, GRAMD1A, SOS1, TMEM217, CTSS, ZSWIM3, KLLN, TTC5, POLG, THOC6, NIPA1, SERF2, ACOX3, PDCD7, SNORD34, CCDC136, ZNF136, LINC00852, SPICE1,
YPEL2, SNRPD3, FGF7P3, DPY19L1P1, KRABD5, TADA1, HLA-L, CIB2, TUBGCP3, PSTPIP1, MVD, EYA3, ZNF644, CLEC4A, CLK1, ZNF81, POGLUT1, SUGP1, HMGCS1, EFL1
